Organism: Homo sapiens
Source: Harmonizome dataset NURSA Protein Complexes
Set type: protein complex
Association: protein-protein complex associations by identification of protein in complex recovered using IP-MS
Measurement: protein complex by immuno-precipitation followed by mass spectrometry

Genes (40):
RAN, HSPA1B, RUBCN, WEE2, HIRA, HSPA6, UBN2, DSP, UVRAG, HNRNPU, NUCLEOLIN, TACC2, HSPA8, LMNA, EEF1G, TMPO, TUBB2A, RUVBL2, ATXN1L, TUBB6, EIF4A2, TUBB, RFC2, EEF1A2, TOP2A,
RPL10A, PIK3C3, HSPB1, HSP90AA1, HSPA5, TUBA3E, MAD1L1, HSPA1L, EEF1A1, HSPA2, BECN1, RPL7, TRIM25, VIM, PIK3R4

Gene set: BL9273 (KIAA0226)
